# PMC8409086-JEV2-10-e12138-s004.xlsx-HEK DG And Chitosan-Unnamed 4 EPHA3

Organism: Homo sapiens
Source: Enrichr library Rummagene kinases
Set type: gene sets mined from supplementary tables of open-access papers
Resource: https://rummagene.com/

Genes (858):
AAMP AARS1 AARSD1 ABCE1 ABCF1 ABI2 ACAN ACE ACIN1 ACLY ACP1 ACSL4 ACTA1 ACTL6A ACTR1A ACTR2 ACTR3 ADAM9 ADAMTS3 ADH5 ADK ADSS2 AFP AGRN AHCYL1
AHSA1 AIMP1 AIMP2 AK1 AKR1A1 AKR7A2 AKR7A3 AKR7L ALCAM ALDH7A1 ALDH9A1 ANAPC10 ANAPC7 ANP32A ANP32B ANP32CP ANP32D ANP32E ANTXR2 AP1M1 AP2S1 AP3B1 AP3M1 AP3S1 APEX1
APLP2 APMAP APOA1 APOB APOC1 APOE APOM APP ARCN1 ARIH1 ARL15 ARL2 ARL8B ARPC1A ARPC3 ASS1 ATG3 ATP5F1A ATP5F1B ATP6AP1 ATP6AP2 ATP6V1B2 ATP6V1G1 BAG2 BAIAP2
BANF1 BCAP31 BCCIP BGN BLMH BMP1 BOD1L1 BOLA2 BOLA2B BPGM BRD2 BZW1 C1QBP C1QL1 C1QTNF3 C4A C4B C4B_2 C9 CACNA2D2 CACYBP CAD CADM1 CALR CAMK2D
CANX CAPRIN1 CBX5 CCAR1 CCAR2 CCBE1 CD2AP CD46 CD82 CDC123 CDK11A CDK11B CDK18 CDK2 CDK4 CDK5 CEP290 CERT1 CHD4 CHMP1A CHMP5 CHORDC1 CHST3 CLEC11A CLEC3B
CLIP1 CLNS1A CLSTN1 CLUH CNRIP1 COCH COL12A1 COL14A1 COL18A1 COL2A1 COL4A2 COL4A5 COL5A1 COL9A1 COPA COPB2 COPS2 COPS3 COPS5 COPS6 COPS7A COPS7B COPS8 COPZ1 COTL1
CPD CPE CPNE1 CPNE8 CPVL CPXM1 CRTAP CRYZ CSDE1 CSF1 CSNK2A1 CSNK2A3 CSNK2B CSPG4 CSRP2 CTPS2 CYSTM1 DAG1 DARS1 DBN1 DCAF1 DCK DCTN1 DCTN3 DCTN5
DDAH1 DDAH2 DDB1 DDOST DDT DDTL DDX1 DDX17 DDX19B DDX21 DDX39B DDX3X DDX47 DEK DHFR DHFR2 DHX15 DHX9 DLG1 DNAJA1 DNAJB6 DNAJC5 DNAJC7 DNASE1L1 DNM1
DNMT1 DPYSL2 DPYSL3 DR1 DRAP1 DSTN DYNC1H1 DYNC1LI1 DYNLL1 ECE1 EDC4 EEF1A2 EEF1B2 EEF1E1 EFNB1 EFTUD2 EGFLAM EGFR EIF1AX EIF1AY EIF2B3 EIF2B5 EIF2S3 EIF2S3B EIF3A
EIF3B EIF3C EIF3CL EIF3D EIF3E EIF3G EIF3H EIF3K EIF3M EIF4A2 EIF4E EIF4G1 EIF5 EIF5A EIF5AL1 EIF5B EIF6 ELOC EMILIN2 EMILIN3 ENO3 EPHA2 EPRS1 EPS15 ESD
ESF1 EXOSC4 F10 F2 FARSA FBLN1 FERMT3 FKBP15 FKBP1A FKBP1C FKBP3 FLNA FLNB FMOD FNDC1 FREM2 FTH1 FTL FTSJ3 FUCA2 G3BP1 G3BP2 G6PD GABARAPL2 GALK1
GANAB GAPDHS GAPVD1 GARS1 GART GAS1 GBA1 GC GFUS GID8 GLA GLOD4 GLRX3 GNG5 GNG5B GNL1 GNPDA1 GNPNAT1 GOLIM4 GPC1 GPC2 GPC3 GPC4 GPHN GPS1
GRB2 GRWD1 GSN GSPT1 GSR GSTM2 GSTM3 GSTP1 GTF2A1 GTF2A2 H1-2 H2AC21 H2AC25 H2AZ2 H2BC13 HABP2 HAPLN1 HAPLN3 HAT1 HDAC1 HDAC2 HDAC3 HEXB HGFAC HINT1
HINT3 HMGB1 HNRNPA1 HNRNPA1L2 HNRNPA1L3 HNRNPC HNRNPCL1 HNRNPCL2 HNRNPCL4 HNRNPH1 HNRNPK HNRNPM HNRNPR HNRNPU HNRNPUL2 HS3ST3A1 HSPA4L HSPE1 HSPG2 HTATSF1 HTRA1 HUWE1 HYOU1 IDH1 IFT27
IGF1R IGF2BP1 IGF2R IGSF10 ILF2 ILF3 IMPDH2 INA INSR IPO4 IPO5 IPO7 ITGB5 ITIH3 ITIH4 KDM1A KHDRBS1 KIAA1549 KIF5B KLC1 KPNA3 KRT20 KRT77 KRT78 KRT80
LAMA1 LAMA4 LAMA5 LAMB1 LAMB2 LAMC1 LAS1L LCAT LEO1 LGALSL LNPEP LOXL2 LOXL3 LPL LRBA LRP1 LRRC1 LUC7L2 LYN LYPLA1 LYZ MACROH2A1 MACROH2A2 MAGED2 MAGOHB
MAP1B MAP2K1 MAP2K2 MAPK3 MAPRE1 MAPRE2 MBD3 MBTPS1 MCM2 MCM3 MCM4 MCM6 MCM7 MDH2 MDK MEAK7 MED11 MED20 MED4 MFAP4 MIA3 MIF MITD1 MOXD1 MPST
MRI1 MRTO4 MSANTD3-TMEFF1 MSH2 MT-CO2 MTA2 MTAP MVB12B MYG1 MYH9 MYL12A MYL12B MYL6 NAA10 NAA15 NAA50 NACA NAF1 NANS NAP1L1 NAP1L4 NAPG NASP NAXE NCAN
NDNF NDRG3 NEFM NHSL3 NIBAN2 NID1 NID2 NLE1 NME1-NME2 NME2 NME2P1 NOLC1 NONO NOP2 NOTCH2 NPEPPS NPM1 NPM3 NRAS NRBP1 NRDC NRP2 NRXN1 NRXN3 NSF
NSUN2 NTMT1 NTPCR NUCLEOLIN NUDT21 NUDT5 OGN OLA1 OS9 P3H1 P4HB PABPC1 PABPC3 PABPC4 PAF1 PAFAH1B1 PAFAH1B3 PAK2 PAM PARP1 PAXIP1 PCBP1 PCDH7 PCNA PCOLCE2
PCSK5 PCSK6 PDCD5 PDIA3 PDIA4 PDIA6 PDXK PELP1 PFAS PFN1 PFN2 PGK2 PGP PGRMC1 PHB1 PHB2 PIN1 PIP PIP4K2B PIP4K2C PITPNA PLG PLOD1 PLPBP PLSCR3
PM20D2 PMVK PODXL PODXL2 POLR1A POLR1C POLR1D POLR2C POLR2E POLR2H POSTN PPAT PPIB PPID PPM1G PPP1CA PPP1CB PPP1R7 PPP2CA PPP2R2A PPP4C PPP5C PPP6C PPP6R3 PRDX4
PRDX5 PRKAG1 PRKAR1A PRKCSH PRKDC PRMT1 PRPF19 PRPF31 PRPF8 PRPS2 PRPSAP2 PRSS23 PSAT1 PSMA2 PSMA5 PSMB1 PSMB3 PSMB4 PSMB7 PSMC1 PSMC2 PSMC3 PSMC4 PSMC5 PSMC6
PSMD1 PSMD13 PSMD14 PSMD7 PSMD8 PSME1 PSME3 PTGES3 PTGES3L-AARSD1 PTMA PTPRF PTPRZ1 PTX3 PURA PURB PWP1 PYCR3 PYGL QDPR RAB11B RAB3C RAB6B RABGGTB RACGAP1 RAD23B
RANBP1 RANBP2 RANBP3 RANBP9 RANGAP1 RBBP4 RBBP5 RBBP7 RBM17 RBM39 RBX1 RCC1 RCC2 REPS1 RFC3 RFC4 RFTN1 RHOC RMDN3 RPA1 RPA2 RPL11 RPL12 RPL13 RPL14
RPL15 RPL17 RPL18 RPL18A RPL22 RPL23 RPL24 RPL26 RPL26L1 RPL27 RPL28 RPL30 RPL32 RPL34 RPL35A RPL5 RPL7 RPL7A RPL8 RPL9 RPLP1 RPLP2 RPS12 RPS15A RPS16
RPS17 RPS20 RPS21 RPS23 RPS25 RPS26 RPS26P11 RPS27 RPS3A RPS4X RPS5 RPS6 RPS7 RPS8 RRM1 RSU1 RTCB RTF1 RTN4 S100A8 SAFB SART3 SCARB2 SCPEP1 SCRIB
SDC2 SDC4 SDK2 SEC13 SEC22B SEPTIN9 SERPIND1 SERPINE2 SERPINF1 SERPINH1 SERPINI1 SET SETSIP SF3A1 SF3A2 SF3A3 SF3B3 SF3B4 SF3B6 SGTA SHMT1 SIRT1 SKIC8 SLC31A1 SLC39A10
SLK SMARCA5 SMARCB1 SMARCC2 SMPDL3B SMYD5 SND1 SNRNP200 SNRNP40 SNRPA SNRPA1 SNRPB SNRPB2 SNRPD1 SNRPD2 SNRPD3 SNRPE SNX18 SNX2 SNX3 SNX6 SORD SORT1 SPAG9 SPARCL1
SPECC1L SPOCK1 SPOCK2 SPOCK3 SRM SRP14 SRPX SRPX2 SRRT SRSF1 SRSF2 SRSF5 SRSF6 SRSF7 SSB SSBP1 SSR1 SSRP1 ST8SIA2 ST8SIA4 STAT1 STAU1 STC2 STUB1 STX3
SUB1 SULF2 SULT1A1 SULT1A2 SULT1A3 SULT1A4 SUMO1 SUPT16H SUPT5H SUSD5 SVIP SYNCRIP SYNGR1 SYPL1 TBCA TBCB TCOF1 TFG TGFBI TGFBR3 THBS1 THBS4 THOC5 TLL2 TLN1
TMEFF1 TNC TNPO1 TOP1 TOP2A TOR1B TP53 TP53BP1 TPM4 TPP2 TRAPPC3 TRIM28 TUBA1A TUBA1C TUBA4A TUBAL3 TUBB1 TUBB2B TUBB3 TUBB4A TUBG1 TXNDC9 U2AF2 U2SURP UBA2
UBA3 UBE2E1 UBE2H UBE2I UBE2K UBE2L3 UBE2L5 UBE2N UBE2NL UBE2O UBE2V2 UBR5 UBTD1 UBTD2 UBXN7 UCHL1 UCK2 ULBP1 ULBP2 ULBP3 UPF1 UQCRC1 UROD USO1 USP14
USP15 USP5 UXS1 VAMP7 VARS1 VCAN VCP VDAC1 VPS29 VPS35 VTI1B VTN VWA1 WARS1 WASF2 WBP2 WDR26 WDR43 WDR5 WDR77 WDR82 WDR91 WTAP XPNPEP1 XRCC1
XRCC5 XRCC6 XYLT1 XYLT2 YBX1 YPEL5 ZC3H13 ZC3H18

Study: PMC8409086
